Human papillomavirus type 68 E7 (gene: E7)
Homo sapiens, Enrichr library Virus-Host PPI P-HIPSTer 2020

Set type: human proteins that interact, or are predicted to interact, with a virus or viral protein
Resource: http://phipster.org/

Genes (29):
ARHGEF4 BRCA1 CCNB1 CLTCL1 CSNK2A1 DPPA5 EGFR ELAVL1 EZR FN1 GRB2 ITGA4 MSN PCBP2 RAD23B RB1 RBL1 RBL2 SMAD3 SQSTM1 SRC STAT3 SUMO1 SUMO2 TARS1
UBC UBD VARS1 VCAM1
